Set: check if the genes are enrichment in pathways which related to asthma
Species: Homo sapiens
Database: Enrichr library Enrichr Users Contributed Lists 2020
Set type: gene lists contributed by users
Resource: https://maayanlab.cloud/Enrichr

Genes (11):
MAFF, MAFK, TGM2, UBE2C, AURKB, BIRC5, DDIT3, MAFG, BACH2, PLK1, SIPA1L2
